GO term: phosphatidylinositol kinase activity
Species: Xenopus laevis
Database: Gene Ontology annotations
Description: Catalysis of the reaction: ATP + a phosphatidylinositol = ADP + a phosphatidylinositol phosphate.
Identifier: GO:0052742
Synonyms: 1-phosphatidylinositol kinase activity
Parent terms: is a lipid kinase activity; is a phosphotransferase activity, alcohol group as acceptor
Child terms with annotated genes: 1-phosphatidylinositol-3-phosphate 5-kinase activity (1); 1-phosphatidylinositol 4-kinase activity (6); 1-phosphatidylinositol-3-kinase activity (8); 1-phosphatidylinositol-4-phosphate 5-kinase activity (4); 1-phosphatidylinositol-5-phosphate 4-kinase activity (6); 1-phosphatidylinositol-4-phosphate 3-kinase activity (3); 1-phosphatidylinositol-4,5-bisphosphate 3-kinase activity (6); 1-phosphatidylinositol-5-kinase activity (1)
Aspect: molecular function
Evidence codes: IEA electronic annotation

Genes annotated directly: enables, IEA (13):
- pip5kl1.S (phosphatidylinositol-4-phosphate 5-kinase-like 1 S homeolog)
- pikfyve.L (phosphoinositide kinase, FYVE finger containing L homeolog)
- pip5k1c.S (phosphatidylinositol-4-phosphate 5-kinase, type I, gamma S homeolog)
- pip4k2c.S (phosphatidylinositol-5-phosphate 4-kinase, type II, gamma S homeolog)
- pik3cb.S (phosphatidylinositol-4,5-bisphosphate 3-kinase catalytic subunit beta S homeolog)
- pip4k2a.S (phosphatidylinositol-5-phosphate 4-kinase S homeolog, type II, alpha)
- pip5k1a.S (phosphatidylinositol-4-phosphate 5-kinase, type I, alpha S homeolog)
- pik3cb.L (phosphatidylinositol-4,5-bisphosphate 3-kinase catalytic subunit beta L homeolog)
- pip4k2c.L (phosphatidylinositol-5-phosphate 4-kinase, type II, gamma L homeolog)
- pip4k2a.L (phosphatidylinositol-5-phosphate 4-kinase, type II, alpha L homeolog)
- pip4k2b.L (phosphatidylinositol-5-phosphate 4-kinase, type II, beta L homeolog)
- pip5k1b.L (phosphatidylinositol-4-phosphate 5-kinase, type I, beta L homeolog)
- pip4k2b.S (phosphatidylinositol-5-phosphate 4-kinase, type II, beta S homeolog)

Further genes annotated to more specific terms (12):
atm.L pi4k2a.L pi4k2b.L pi4k2b.S pi4ka.L pi4ka.S pi4kb.L pik3c2a.L pik3c2a.S pik3c3.L pik3ca.S pik3cg.S
